dilated gastric gland
Mus musculus, Mouse Genome Informatics, Mammalian Phenotype annotations of single-gene genotypes

stretched or widened aperture of the luminal space of one or more of the branched tubular glands found in the mucosa of the fundus and body of the stomach which contain parietal cells that secrete hydrochloric acid and zymogenic cells that produce pepsin

Identifier: MP:0013566
Synonyms: dilated fundic gland; dilated fundic glands; dilated fundus gland; dilated fundus glands; dilated gastric follicle; dilated gastric follicles
Parent terms: is a abnormal gastric gland morphology

Genes whose perturbation gives this phenotype (5):
- Atp4a (ATPase, H+/K+ exchanging, gastric, alpha polypeptide): Atp4a<tm1Ges>/Atp4a<tm1Ges> PMID:10764766
- Kcnq1 (potassium voltage-gated channel, subfamily Q, member 1): Kcnq1<tm1Apf>/Kcnq1<tm1Apf> PMID:11120752
- Kl (klotho): Kl<m1Anu>/Kl<m1Anu>
- Slc26a9 (solute carrier family 26, member 9): Slc26a9<tm1Sole>/Slc26a9<tm1Sole> PMID:19004773
- Slc4a2 (solute carrier family 4 (anion exchanger), member 2): Slc4a2<tm1Ges>/Slc4a2<tm1Ges> PMID:15123620
